Organism: Homo sapiens
Source: DGIdb

Targets (7):
- CYP1A2 (cytochrome P450 family 1 subfamily A member 2): DTC
- CYP2C19 (cytochrome P450 family 2 subfamily C member 19): DTC
- CYP2C9 (cytochrome P450 family 2 subfamily C member 9): DTC
- CYP2D6 (cytochrome P450 family 2 subfamily D member 6 (gene/pseudogene)): DTC
- CYP3A4 (cytochrome P450 family 3 subfamily A member 4): DTC
- KCNA3 (potassium voltage-gated channel subfamily A member 3): blocker; GuideToPharmacology
- TSHR (thyroid stimulating hormone receptor): DTC

Compound: PSORA-4
